Organism: Homo sapiens
Source: Harmonizome dataset Pathway Commons Protein-Protein Interactions
Set type: interacting protein
Association: protein-protein associations from low-throughput or high-throughput protein-protein interaction data
Measurement: association by data aggregation

Genes (632):
ABR ACAP2 ACOT11 ACTN4 ADAM10 ADRM1 AGK AHNAK AIDA AKT1S1 AMMECR1L ANAPC15 ANKRD11 ANXA1 ANXA11 ANXA2 ANXA3 ANXA4 ANXA5 ANXA6 ANXA7 ANXA9 AP1G1 AP1M2 AP2A1
AP2B1 AP3D1 APP ARAP1 ARCN1 ARF1 ARF4 ARHGAP12 ARHGAP35 ARHGAP8 ARHGEF10L ARL1 ARL2 ARL6IP1 ARL8A ASAH1 ASPSCR1 ASXL1 ATG5 ATG7 ATM ATP6V0C ATP6V0D1 ATP6V1A ATP6V1B2
ATP6V1C1 ATP6V1C2 ATP6V1D ATP6V1E1 ATP6V1G1 ATP6V1H AURKA BAZ1A BAZ1B BCAP29 BCAP31 BCCIP BET1 BIN1 BLOC1S5 BLOC1S6 BMI1 C1orf35 C8orf33 CAB39 CACYBP CADPS2 CALR CALU CANX
CASK CBX2 CBX4 CBX6 CBX8 CCDC28A CCDC50 CCDC8 CCNB3 CCND1 CCNG1 CDC42 CDC42BPB CDC5L CDIPT CDK1 CDK4 CDK5 CENPV CFL1 CHD3 CHD4 CHMP1A CHMP1B CHMP2A
CHMP5 CHP1 CISD2 CKAP5 CLIP4 CLTA CLTC CNBP CNN2 CNOT8 CNPY3 COG3 COG4 COMMD3 COPB1 COPB2 COPE COPG1 COPS6 COPZ1 CPNE1 CPNE3 CSNK1A1 CSNK2A2 CTNNB1
CTNND1 CTTN CUL7 CYREN DCTN2 DCTN3 DDX55 DENND6B DEXI DGKK DGKQ DIAPH1 DIDO1 DNAJC8 DNM2 DNMBP DOCK1 DOCK5 DOCK6 DRAP1 DST DUSP3 DUSP9 DUX3 DYNC1H1
DYNC1I1 DYNC1I2 DYNC1LI2 EBAG9 ECSIT EEF2 EEF2K EHD1 EHD4 EHHADH EIF1AY EIF2B1 EIF2B2 EIF2B3 EIF2B4 EIF2B5 EIF2D ELMO3 ELOF1 EPB41L2 EPB41L4A EPHA2 EPS8 EPS8L2 EPS8L3
ERGIC1 ERGIC3 ERLIN1 ERLIN2 EXOC1 EXOC2 EXOC3 EXOC4 EXOC5 EXOC6 EXOC7 EXOC8 EZH2 FGD4 FGF12 FLNB FLOT1 FNBP1L FOS FRMPD3 GAA GAK GARIN6 GBF1 GCC1
GDI2 GIGYF2 GLIPR2 GLYR1 GNA11 GNAI1 GNAI2 GNAI3 GNAS GNB1 GOLIM4 GOLPH3 GOPC GOSR1 GOSR2 GPRC5A GRB2 GRIPAP1 GSK3B H2AB1 H2AC14 H2AC19 H2AC20 H2AC4 H2AC6
H2AC7 H2AX H2AZ1 H2BC1 H2BC11 H2BC12 H2BC12L H2BC13 H2BC14 H2BC15 H2BC17 H2BC21 H2BC26 H2BC3 H2BC5 H2BC7 H2BC9 H3-3A H3C15 H3C2 H4C6 HCFC1 HGS HLA-C HMGB2
HMGN3 HOOK1 HRAS HSPA1B HSPB1 HTT HYCC2 IFRD2 IGHM ILKAP INTS3 IPCEF1 IPPK IQGAP1 IQGAP2 IQGAP3 IST1 JAK1 KANSL2 KDM4D KIF1A KIF20B KIF2A KIF4A KIF5B
KIFC1 KLC1 KLC2 KLC4 KLF3 LAMP1 LGMN LGR5 LIN7C LMO7 LNX1 LRCH4 LRP10 MAD2L1 MAP2 MAP2K3 MAP2K4 MAP2K6 MAPK1 MAPK11 MAPK13 MAPK14 MAPK3 MAPK7 MAPK8
MAPK8IP3 MAPKAPK2 MAPKAPK5 MAPRE1 MARCKSL1 MARK2 MAZ MCM2 MKNK1 MKNK2 MOSPD2 MSL3 MTOR MVP MYH9 MYO7B MYOF NAPG NCAPG NCBP3 NEB NEDD4 NEDD4L NIBAN2 NOC2L
NOL7 NOP16 NOPCHAP1 NR4A1 NRAS NRBP1 NSF NSMCE3 NUDC NUP50 OBSL1 OSBP OSBPL10 OTUD6B PCLO PDAP1 PDCD4 PDCD6 PDCD6IP PDS5A PDS5B PGAM5 PHB1 PHB2 PHC1
PHC2 PHC3 PIK3C2B PIK3R1 PIN1 PIN4 PITPNA PITPNB PKM PKN2 PLA2G4A PLA2G4B PLEC PLEK2 PLEKHA2 PLEKHA5 PLEKHA7 PLEKHF2 PLEKHG3 PLEKHH1 PLIN3 PLS1 POLB PPARG PPM1A
PPP1CA PPP1CB PPP1R7 PPP1R9B PPP2CA PPP2R3B PPP4R3A PPP5C PRAF2 PRKAB1 PRKAG1 PRKAR2A PRKCD PRKDC PRR15 PSEN1 PSMD4 PTK2 PTP4A1 PTPN1 RAB10 RAB11B RAB13 RAB14 RAB17
RAB18 RAB19 RAB1A RAB21 RAB23 RAB2A RAB33B RAB35 RAB3GAP1 RAB43 RAB5A RAB5B RAB5C RAB6A RAB7A RAB8A RAB9A RABAC1 RABEP1 RABEPK RABL3 RABL6 RAC1 RACGAP1 RACK1
RAD51AP1 RALA RALB RAN RANBP1 RANBP17 RANGAP1 RAP1A RAP1GDS1 RAP2B RAPGEF4 RASL11A RBX1 RHEB RHOA RHOT1 RHOT2 RIF1 RIMS1 RING1 RINT1 RMND1 RNF2 RPL22 RPL23A
RPL29 RPL30 RPL39L RPS28 RPS6KA4 RPS6KA5 RRAS2 RRP1B RSF1 RSU1 RTN3 SACM1L SAR1A SART3 SCAMP1 SCAMP2 SCAMP3 SCARB2 SCFD1 SCFD2 SCMH1 SCP2 SDF4 SEC22B SEC23A
SEC31A SEC61A1 SEC61B SEL1L SEPTIN10 SEPTIN11 SEPTIN14 SEPTIN2 SEPTIN7 SEPTIN8 SEPTIN9 SERTAD1 SFT2D3 SGK3 SHB SIGMAR1 SKP1 SLAIN2 SLC25A33 SLC30A9 SMAD2 SMAD4 SMC1A SMC2 SMC3
SMC4 SMS SNAP23 SNF8 SNPH SNX1 SNX12 SNX13 SNX14 SNX2 SNX3 SNX4 SNX5 SPACA9 SPANXN4 SPC24 SPECC1L SPRR4 SPTBN1 SRF SRP19 SRSF5 SRSF9 STAG1 STAM
STAMBPL1 STARD10 STARD5 STAT1 STAT3 STEAP3 STOML2 STX12 STX16 STX17 STX18 STX3 STX4 STX5 STXBP2 STXBP3 SUMO3 SUPT16H SWAP70 SYK SYNE2 SYNJ2BP TAGLN2 TAP1 TAP2
TBC1D22B TBC1D4 TCEAL1 TCF3 TEC TERF1 TFRC TJP1 TJP2 TLN1 TLN2 TM9SF1 TMA7 TMED10 TMEM252 TNFAIP8 TOM1 TP53BP2 TPX2 TRAPPC3 TRAPPC4 TRIM24 TRIM28 TRIM44 TRRAP
TTLL7 TXLNA TXLNG UBC UBD UBE2S UCHL3 UHRF1 ULK3 UNC93B1 URGCP USE1 USH1C USP11 USP8 USP9X VAC14 VAMP3 VAMP7 VAMP8 VAPA VAPB VARS1 VASP VAV2
VCY VIPAS39 VPS16 VPS18 VPS25 VPS26A VPS28 VPS29 VPS33A VPS33B VPS35 VPS36 VPS37B VPS4A VPS4B VPS51 VRK1 VTA1 VTI1A WASF2 WASHC2A WASL WDR5 XPO4 XPO7
XPOT ZFPL1 ZFYVE1 ZNF239 ZW10 ZWILCH ZWINT

Gene set: MAPKAPK3
mitogen-activated protein kinase-activated protein kinase 3. This gene encodes a member of the Ser/Thr protein kinase family. This kinase functions as a mitogen-activated protein kinase (MAP kinase)- activated protein kinase. MAP kinases are also known as extracellular signal-regulated kinases (ERKs), act as an integration point for multiple biochemical signals. This kinase was shown to be activated by growth inducers and stress stimulation of cells. In vitro studies demonstrated that ERK, p38 MAP kinase and Jun N-terminal kinase were all able to phosphorylate and activate this kinase, which suggested the role of this kinase as an integrative element of signaling in both mitogen and stress responses. This kinase was reported to interact with, phosphorylate and repress the activity of E47, which is a basic helix-loop-helix transcription factor known to be involved in the regulation of tissue-specific gene expression and cell differentiation. Alternate splicing results in multiple transcript variants that encode the same protein. [provided by RefSeq, Sep 2011] (NCBI Entrez Gene Database, 7867)
Link: http://www.ncbi.nlm.nih.gov/gene/7867
